# NACHT domain binding

Organism: Macaca mulatta
Source: Gene Ontology annotations
Aspect: molecular function
Evidence codes: IEA electronic annotation

Binding to a NACHT (NAIP, CIITA, HET-E and TP1) domain. The NACHT domain consists of seven distinct conserved motifs, including an ATP/GTPase specific P-loop, a Mg2+-binding site and five more specific motifs.

Genes annotated directly (1):
- TRIM16 (tripartite motif containing 16): enables, IEA

Identifier: GO:0032089
Parent terms: is a protein domain specific binding
